Gene list: PRKG1
Organism: Homo sapiens
Source: Harmonizome dataset PhosphoSitePlus Substrates of Kinases
Set type: kinase
Association: substrate-kinase associations from low-throughput or high-throughput phosphoproteomics data
Measurement: association by data aggregation
protein kinase, cGMP-dependent, type I. Mammals have three different isoforms of cyclic GMP-dependent protein kinase (Ialpha, Ibeta, and II). These PRKG isoforms act as key mediators of the nitric oxide/cGMP signaling pathway and are important components of many signal transduction processes in diverse cell types. This PRKG1 gene on human chromosome 10 encodes the soluble Ialpha and Ibeta isoforms of PRKG by alternative transcript splicing. A separate gene on human chromosome 4, PRKG2, encodes the membrane-bound PRKG isoform II. The PRKG1 proteins play a central role in regulating cardiovascular and neuronal functions in addition to relaxing smooth muscle tone, preventing platelet aggregation, and modulating cell growth. This gene is most strongly expressed in all types of smooth muscle, platelets, cerebellar Purkinje cells, hippocampal neurons, and the lateral amygdala. Isoforms Ialpha and Ibeta have identical cGMP-binding and catalytic domains but differ in their leucine/isoleucine zipper and autoinhibitory sequences and therefore differ in their dimerization substrates and kinase enzyme activity. [provided by RefSeq, Sep 2011] (NCBI Entrez Gene Database, 5592)
Link: http://www.ncbi.nlm.nih.gov/gene/5592

Genes (30):
BAD, CCDC80, FHOD1, GABRB1, GTF2I, HRH1, HSPB1, HSPB6, LASP1, LIPE, PAK1, PDE5A, PPP1R14A, PRKG1, PTS, RAP1B, RAP1GAP2, RGS18, RGS2, RHOA, RYR2, SLC6A4, SRF, SSB, TBXA2R,
TRPC3, TRPC6, TRPC7, TTN, VASP
